myxoid liposarcoma
Xenopus laevis, Alliance of Genome Resources disease annotations

A liposarcoma that is characterized by the presence of a hypocellular spindle cell proliferation set in a myxoid background and has material basis in chromosomal translocations.

Identifier: DOID:5363
Synonyms: myxoid/round cell liposarcoma; myxoid liposarcomas
Parent terms: is a liposarcoma
Evidence codes: IEA electronic annotation

Associated genes (2):
- ddit3.S (DNA damage inducible transcript 3 S homeolog): implicated via orthology, IEA based on DDIT3 (Hsa)
- ddit3.L (DNA damage inducible transcript 3 L homeolog): implicated via orthology, IEA based on DDIT3 (Hsa)
